Organism: Saccharomyces cerevisiae S288C
Source: Saccharomyces Genome Database phenotype annotations

Genes whose perturbation gives this phenotype (2):
- RAD52 (recombinase RAD52): reduction of function, classical genetics PMID:3523231
- RAD3 (TFIIH/NER complex ATP-dependent 5'-3' DNA helicase subunit RAD3): unspecified, classical genetics PMID:3523231

Phenotype: resistance to chemicals: decreased (monoterpenoid indole alkaloid)
Parent terms: is a resistance to chemicals: decreased
